Organism: Homo sapiens
Source: miEAA, miRBase Seed family mature

microRNAs (1):
- hsa-miR-4793-3p

microRNA set: CUGCACU
